Organism: Homo sapiens
Source: miEAA, NPInter mature

microRNAs (6):
- hsa-miR-1234-3p
- hsa-miR-3133
- hsa-miR-661
- hsa-miR-767-3p
- hsa-miR-544b
- hsa-miR-601

microRNA set: NLE1
